Organism: Homo sapiens
Source: Harmonizome dataset Sanger Dependency Map Cancer Cell Line Proteomics
Set type: cell line
Association: gene-cell line associations by differential expression of genes across cell lines
Measurement: protein expression by mass spectrometry

Higher abundance (99):
ABI2, ADH7, API5, ARPC1A, ATP6V1H, ATXN10, CACNA2D1, CAMK4, CEP170, CEP44, CFDP1, CKAP5, CNN3, CNRIP1, COPS7B, CRYAB, CSNK1E, DCTN1, DCTN3, DCX, DPYSL4, DYNC1LI1, EML3, ENO2, ENOPH1,
FKBP5, FLYWCH2, FTO, GDI1, GNAO1, GNG2, GPHN, GPRIN1, GPSM1, GTPBP1, HDAC2, HMGB2, HNRNPK, HOXC10, INA, KCTD12, KDM1A, KIF2A, KLC1, LANCL1, LUC7L, MACROD1, MAN2A1, MAP1B, MAP2,
MBTD1, MTA1, MYT1, NAP1L5, NECAB2, NME1, NTPCR, OXLD1, PAFAH1B2, PCBP3, PDCL, PDXP, PEX6, PHYHIPL, PITPNB, PODXL2, PPP2R5E, PREP, PRKRA, PSIP1, PYGL, QDPR, RAB3A, RABL6, RPRD1A,
RTN3, RUFY3, SCG2, SLAIN2, SMC3, SNAP91, STMN2, STXBP1, TCF4, TMOD2, TRBV7-1, TRC-GCA13-1, TRMT2B, TSLIG3B, TUBA4B, TUBAL3, TUBB2B, TUBB3, UBQLN2, UCHL5, USF2, VPS26B, XPO5, ZC2HC1A

Lower abundance (97):
- MYO5C (myosin VC)
- IAH1 (isoamyl acetate hydrolyzing esterase 1 (putative))
- MTPAP (mitochondrial poly(A) polymerase)
- NOMO1 (NODAL modulator 1)
- PIK3C2A (phosphatidylinositol-4-phosphate 3-kinase catalytic subunit type 2 alpha)
- MUL1 (mitochondrial E3 ubiquitin protein ligase 1)
- RHOG (ras homolog family member G)
- SNUPN (snurportin 1)
- KNSTRN (kinetochore localized astrin (SPAG5) binding protein)
- ANAPC1 (anaphase promoting complex subunit 1)
- SMPD4 (sphingomyelin phosphodiesterase 4)
- CCDC90B (coiled-coil domain containing 90B)
- USP16 (ubiquitin specific peptidase 16)
- ATP1A2 (ATPase Na+/K+ transporting subunit alpha 2)
- GPD2 (glycerol-3-phosphate dehydrogenase 2)
- ANXA1 (annexin A1)
- MRPL52 (mitochondrial ribosomal protein L52)
- NAA16 (N-alpha-acetyltransferase 16, NatA auxiliary subunit)
- TMEM214 (transmembrane protein 214)
- LOC105375357
- C19orf25 (chromosome 19 open reading frame 25)
- HEXIM1 (HEXIM P-TEFb complex subunit 1)
- ERLEC1 (endoplasmic reticulum lectin 1)
- TM9SF2 (transmembrane 9 superfamily member 2)
- AHCYL1 (adenosylhomocysteinase like 1)
- UQCC1 (ubiquinol-cytochrome c reductase complex assembly factor 1)
- FMNL3 (formin like 3)
- RASAL3 (RAS protein activator like 3)
- ANXA2 (annexin A2)
- STAM2 (signal transducing adaptor molecule 2)
- TXNDC15 (thioredoxin domain containing 15)
- HSDL2 (hydroxysteroid dehydrogenase like 2)
- SPAG5 (sperm associated antigen 5)
- LTV1 (LTV1 ribosome biogenesis factor)
- EDN3 (endothelin 3)
- MED24 (mediator complex subunit 24)
- HAUS8 (HAUS augmin like complex subunit 8)
- VASP (vasodilator stimulated phosphoprotein)
- PCDH1 (protocadherin 1)
- CD58 (CD58 molecule)
- SPATS2L (spermatogenesis associated serine rich 2 like)
- SULF2 (sulfatase 2)
- WDR55 (WD repeat domain 55)
- MRPS11 (mitochondrial ribosomal protein S11)
- SNORA49 (small nucleolar RNA, H/ACA box 49)
- SLC25A29 (solute carrier family 25 member 29)
- HLA-A (major histocompatibility complex, class I, A)
- STX4 (syntaxin 4)
- ALPG (alkaline phosphatase, germ cell)
- RETSAT (retinol saturase)
- SHPK (sedoheptulokinase)
- MRPL9 (mitochondrial ribosomal protein L9)
- ATP13A3 (ATPase 13A3)
- TAF15 (TATA-box binding protein associated factor 15)
- PITPNM1 (phosphatidylinositol transfer protein membrane associated 1)
- NIP7 (nucleolar pre-rRNA processing protein NIP7)
- NHERF1 (NHERF family PDZ scaffold protein 1)
- TMCO1 (transmembrane and coiled-coil domains 1)
- FABP3 (fatty acid binding protein 3)
- SVIL (supervillin)
- USP42 (ubiquitin specific peptidase 42)
- ANKFY1 (ankyrin repeat and FYVE domain containing 1)
- SCAMP2 (secretory carrier membrane protein 2)
- LSR (lipolysis stimulated lipoprotein receptor)
- CACNA1B (calcium voltage-gated channel subunit alpha1 B)
- GNG5 (G protein subunit gamma 5)
- AKT2 (AKT serine/threonine kinase 2)
- CFTR (CF transmembrane conductance regulator)
- TTC9C (tetratricopeptide repeat domain 9C)
- AGO1 (argonaute RISC component 1)
- STX7 (syntaxin 7)
- PLRG1 (pleiotropic regulator 1)
- IFT25 (intraflagellar transport 25)
- SENP3 (SUMO specific peptidase 3)
- CANT1 (calcium activated nucleotidase 1)
- CAMSAP3 (calmodulin regulated spectrin associated protein family member 3)
- DNAJB2 (DnaJ heat shock protein family (Hsp40) member B2)
- COTL1 (coactosin like F-actin binding protein 1)
- SCO1 (synthesis of cytochrome C oxidase 1)
- SCAMP4 (secretory carrier membrane protein 4)
- GYS2 (glycogen synthase 2)
- STXBP3 (syntaxin binding protein 3)
- FDX1 (ferredoxin 1)
- LAPTM5 (lysosomal protein transmembrane 5)
- TRAPPC1 (trafficking protein particle complex subunit 1)
- EEIG2 (EEIG family member 2)
- RAD54L2 (RAD54 like 2)
- DYNC2H1 (dynein cytoplasmic 2 heavy chain 1)
- STX8 (syntaxin 8)
- CETN2 (centrin 2)
- TBC1D10A (TBC1 domain family member 10A)
- CWC22 (CWC22 spliceosome associated protein)
- KANK2 (KN motif and ankyrin repeat domains 2)
- TKTL2 (transketolase like 2)
- SDF2L1 (stromal cell derived factor 2 like 1)
- ZNF830 (zinc finger protein 830)
- TRAPPC12 (trafficking protein particle complex subunit 12)

Gene set: KP-N-YN
cell line derived from Neuroblastoma Metastasis (Cell Model Passports, SIDM00556)
Link: https://cellmodelpassports.sanger.ac.uk/passports/SIDM00556
